GO term: vitamin transmembrane transporter activity
Species: Xenopus tropicalis
Database: Gene Ontology annotations
Description: Enables the transfer of a vitamin from one side of a membrane to the other.
Identifier: GO:0090482
Parent terms: is a transmembrane transporter activity
Child terms with annotated genes: folic acid transmembrane transporter activity (1); sodium-dependent multivitamin transmembrane transporter activity (1); L-ascorbic acid transmembrane transporter activity (2); thiamine transmembrane transporter activity (8); riboflavin transmembrane transporter activity (6); dehydroascorbic acid transmembrane transporter activity (1); retinol transmembrane transporter activity (5)
Aspect: molecular function
Evidence codes: IEA electronic annotation

Genes annotated directly: enables, IEA (10):
LOC100489406 gc slc19a2 slc5a6 LOC100489252 slc19a3.2 slc19a3.4 slc19a3 slc19a3.3 slc19a1

Further genes annotated to more specific terms (16):
rbp4l, stra6, LOC116411534, zfyve9, slc25a19, rbp, abcg2, stra6l, stra6l.3, rtbdn, slc52a1, slc52a3, slc2a8, rbp4, slc44a4, slc23a2
